Organism: Homo sapiens
Source: MSigDB 2026.2.Hs, KEGG legacy pathways

Members (139):
H2AC16, HLA-DOB, C1QA, CD86, H2BC17, H3C8, H4C15, H2AC11, H2AC18, H2AZ2, FCGR2C, H2AC8, H2BW2, H2BC26, H3-4, H3Y1, C2, H2BC14, H2BW1, H3C13, H2AB1, HLA-DOA, CD40LG, CTSG, H2AB2,
C9, HLA-DRB5, H3C1, H2AC7, HLA-DRB4, H2BC8, IFNG, H2BC21, H2BC10, C4A, FCGR3A, TRIM21, GRIN2A, C4B, H4C12, H4C2, HLA-DPB1, H4C7, H4C8, H2AC6, H3C11, H4C3, FCGR3B, GRIN2B, C8B,
H2BC13, SNRPD3, H3C12, H4C9, HLA-DPA1, HLA-DQA1, H2AZ1, ACTN1, IL10, H2AC20, ELANE, ACTN4, ACTN3, H2AB3, C8A, HLA-DRB1, CD80, H2AC21, FCGR2B, H4C1, ACTN2, SSB, C6, H3C14, H2BC5,
H2AX, HLA-DRB3, H2BC15, FCGR2A, C7, H4C13, H4C11, RO60, C1S, H3C4, H2AC1, H2AC17, SNRPD1, HLA-DMA, H2ACP1, H2AC25, H3C6, H2AC14, H2AC15, H2AJ, H4C14, HLA-DQA2, H2BC4, MACROH2A2, H2BC12,
H2AC19, H3Y2, H2AC13, H3C10, H3-3B, H4C16, H2BC1, C1R, H3C3, H2BC6, H3-3A, C5, H2AC4, H2BC7, C3, H3C2, H3C15, H3C7, H2BC3, H4C5, C1QC, H4C4, HLA-DRA, HLA-DMB, CD40,
TNF, SNRPB, H2BC18, H4C6, C8G, H3-5, H2AC12, HLA-DQB1, CD28, H2BC11, H2BC9, FCGR1A, MACROH2A1, C1QB

Set: KEGG_SYSTEMIC_LUPUS_ERYTHEMATOSUS
Systemic lupus erythematosus. Systemic lupus erythematosus (SLE) is characterized by circulating IgG autoantibodies that are specific for self-antigens, such as DNA, nuclear proteins and certain cytoplasmic components. Immune complexes comprising autoantibody and self-antigen is deposited particulary in the renal glomeruli and mediate a systemic inflammatory response by activating complement or via Fc-gamma-R-mediated neutrophil and macrophage activation. Activation of complement leads to injury both through formation of the membrane attack complex (C5b-9) or by generation of the anaphylatoxin and cell activator C5a. Neutrophils and macrophages cause tissue injury by the release of oxidants and proteases.
Exact source: hsa05322
